ZNF827 (zinc finger protein 827)
Homo sapiens, ChEA3, Enrichr query co-occurrence library

Content: the 300 genes that most often appear with the factor in gene lists submitted for enrichment analysis

Co-occurring genes (298):
PXDN, NCOA3, HHAT, EGR1, BHLHE40, ZBTB20, LRIG1, ARID5B, ZFHX3, ZNF608, CHD6, ZNF462, FOXP1, LPP, TNS3, TRAF3, ZNF618, DDR2, THBS1, CDK6, SERPINB8, NFIB, CD44, GNPDA1, KLF12,
HOOK2, DPYSL2, AURKB, SESN3, DDIT4, NAV2, TCF7L2, HOOK1, TP53INP1, JARID2, ZFP36L1, LCOR, TRIO, SMIM29, KLF7, NFIA, GADD45B, VCAN, ID3, NRP1, TNRC6B, SOX4, PDE4D, JUN, PMEPA1,
ITPKB, ITM2C, CEBPD, SYNE1, ZMYND8, AUTS2, TNIK, CHD9, MSI2, CDKN1A, ABCA1, PHLDB2, INPP4B, PBX1, PRKCSH, KAT6B, PHLDA1, BBX, CTDSP2, ETS1, ITGB8, KMT2A, FAT1, SMAD3, ZHX2,
ALCAM, DPYSL3, GDF15, ATXN1, KLF6, MYC, CCND1, TRIB2, BCL6, TGFB2, CELSR1, NDRG1, PTP4A3, FOS, PKN1, TRPS1, DNMT3A, NEDD4L, BTG2, RORA, NCOR2, PIGU, ANK3, ABLIM1, TRIM2,
MRTFA, SGK1, SOCS2, RUNX1, FOSL2, CADM1, ATP2B4, CHD7, HIPK2, IGF1R, SATB1, SORBS2, SETBP1, ZNF532, LAMC1, NOL4L, TET2, DLEC1, AKAP12, BCL11B, SH3PXD2A, NIBAN1, RPS6KA2, DST, FOXO1,
HIVEP2, ARID1A, FLNB, PIK3R1, ZFP36L2, ELOVL6, DOCK10, BACH2, ADNP, SORL1, NFIC, CARMIL1, SLC38A1, MAP1B, STK39, WDFY3, PSD3, METAP2, SLC7A11, LIMCH1, NREP, SYTL2, VEGFA, TOX, CAV1,
NFIX, SRCAP, SPATS2L, NBEA, ADGRG1, ZMIZ1, CBLB, BCL9, PDE4B, CADPS2, MYOF, CCND2, AKAP13, POLR1G, MTUS1, ENC1, FBXO32, SLC38A2, HDAC4, PTPRF, BCL11A, TRIB1, KIF26B, FNDC3B, DHRS3,
SLFN5, ARL4C, PDGFC, NAV1, IGFBP5, FYN, CCN2, CXXC5, MECOM, FRMD4A, DUSP6, BAZ2B, SLC2A1, MLF2, PTPRK, MARCKS, CEMIP2, TBL1XR1, JAG1, BCL9L, NEDD9, SVIL, IRS1, RERE, UTRN,
ARRDC3, ROBO1, SLC22A5, MACF1, FGFR1, TANC2, DUSP12, CCN1, ITPR1, BCL2, LPAR1, PPP1R9A, GATD3, SMARCA2, NR3C2, SRGAP1, DUSP5, ZNF704, DUSP4, GRB10, MAST4, ARID1B, SPTBN1, KDM6B, GSE1,
HDAC9, ASAP1, IER3, ETV6, MYH10, AFF3, JADE2, TSPAN5, TGFBR3, PALLD, CRIM1, ARHGEF12, FN1, TNS1, MAML2, MEF2C, ST3GAL1, HIVEP3, SEMA6A, CREBRF, ID1, ID2, IL6ST, SAMD4A, EPHA4,
MELTF, PRSS23, IRS2, TGFBR2, RNASE12, PTCH1, VAV3, ANKRD11, ZNF362, FSCN1, MYLK, APP, ITPR3, CMIP, CAMK2N1, CNKSR3, FOXN3, AHNAK, PDE5A, PLK2, KLHL24, AAK1, EMP1, RNF150, TNFAIP3,
ABCB1, BMPR2, APBB2, KMT2C, TTYH3, ADAM19, WSB1, EXT1, PLPPR3, PDPK1, COLEC11, ITGA6, SLC7A5, CDC42EP3, CALD1, NCOA7, DAAM1, KLF9, JUNB, MYCBP2, ARHGAP32, LHFPL2, ZEB1
